# Reduced ability to form peer relationships

Organism: Homo sapiens
Source: Human Phenotype Ontology gene annotations

Difficulty to establish relations with others in a comparable social group (peers) that may be manifested in pehnomena such as not being able to initiative a conversation, understand social cues, or to discuss shared interests. This feature is associated with poor integration within a community or group.

Genes with this phenotype in their diseases (3):
- NLGN3 (neuroligin 3): autism (OMIM:209850)
- NLGN4X (neuroligin 4 X-linked): autism (OMIM:209850)
- SNRPN (small nuclear ribonucleoprotein polypeptide N): autism (OMIM:209850)

Identifier: HP:0000728
Synonyms: Impaired ability to form peer relationships
Parent terms: is a Reduced social responsiveness
